autosomal recessive osteopetrosis 6
Homo sapiens, Rat Genome Database disease ontology annotations

An osteopetrosis characterized by autosomal recessive inheritance of that has material basis in mutation in the PLEKHM1 gene on chromosome 17q21.31.

Identifier: DOID:0110945
Synonyms: OPTB6; Osteopetrosis, Autosomal Recessive, Intermediate Form
Parent terms: is a autosomal recessive disease; is a osteopetrosis
Evidence codes: EXP inferred from experiment; IAGP association of genotype and phenotype; ISS sequence or structural similarity

Genes annotated directly (1):
- PLEKHM1 (pleckstrin homology and RUN domain containing M1): EXP from CTD; IAGP from ClinVar; IAGP from OMIM; 2 more
